glutamate receptor activity (GO:0008066)
Caenorhabditis elegans, WormEnrichr library Coexpression Predicted GO Molecular Function 2018

Set type: genes predicted for the term from their co-expression with genes already linked to it

Genes (200):
aat-5, abts-3, acr-12, acr-19, acr-2, aex-3, aex-6, amt-3, arrd-17, avr-14, B0198.3, cal-4, camt-1, cat-1, cca-1, ccb-1, cccp-1, cdk-14, cdkl-1, cest-19, cfi-1, cha-1, che-3, che-7, cho-1,
cka-2, ckk-1, ckr-2, clip-1, cmk-1, cpna-4, cpna-5, daf-37, dgk-1, dlk-1, dop-1, dop-2, dop-3, dop-5, dyn-1, eat-4, egl-19, egl-2, egl-21, egl-3, egl-36, egl-47, exc-7, exp-2, F10E7.9,
F21D12.3, flp-1, flp-18, flp-9, gar-1, gar-2, gar-3, gbb-1, gbb-2, glc-3, glc-4, glr-1, glr-3, glr-5, gnrr-4, gpa-2, gpa-3, gpa-7, gpcp-1, H10E21.5, hif-1, ida-1, inx-1, jnk-1, kcc-2,
kcnl-1, kcnl-2, kcnl-3, kcnl-4, kin-2, kin-29, klp-13, klp-4, klu-1, klu-2, kvs-1, kvs-2, kvs-3, lev-1, lgc-30, lgc-38, lgc-39, lgc-4, lgc-41, lgc-46, lgc-50, lgc-55, lgc-56, lgc-57, lgc-58,
lim-4, lin-14, lron-14, M03C11.1, mapk-15, marc-5, mec-1, mec-2, mec-4, mec-7, mgl-2, mgl-3, mod-1, ncx-4, ncx-5, nhr-6, nmr-1, npr-16, npr-18, npr-27, npr-28, npr-3, npr-4, odr-3, pcdr-1,
pde-1, pde-4, pdfr-1, pef-1, pitp-1, pkc-1, plc-1, ptl-1, ptp-3, rab-3, rab-37, sad-1, saeg-1, sbt-1, scd-2, seb-3, sem-4, ser-2, ser-3, shk-1, shl-1, shw-1, slo-1, slo-2, snt-1,
snt-3, snt-4, snt-7, sta-1, sulp-1, syd-1, tag-180, tax-6, tba-5, tbc-16, tbc-18, tbc-8, tig-2, tmc-1, tom-1, tpa-1, trk-1, trp-1, trp-2, twk-17, twk-39, twk-43, twnk-1, tyra-3, ubc-17,
ubc-21, unc-10, unc-103, unc-104, unc-13, unc-14, unc-16, unc-18, unc-2, unc-25, unc-31, unc-36, unc-43, unc-47, unc-49, unc-53, unc-58, unc-7, unc-73, unc-77, unc-8, unc-80, unc-86, unc-9, zfh-2
